L-2-aminoadipate:2-oxoglutarate transaminase activity
Xenopus tropicalis, Gene Ontology annotations

Catalysis of the reaction: L-2-aminoadipate + 2-oxoglutarate = 2-oxoadipate + L-glutamate.

Identifier: GO:0047536
Synonyms: 2-aminoadipate aminotransferase activity; 2-aminoadipate transaminase activity
Parent terms: is a transaminase activity
Aspect: molecular function
Evidence codes: IEA electronic annotation

Genes annotated directly (1):
- aadat (aminoadipate aminotransferase): enables, IEA
